endothelial cell development
Homo sapiens, miEAA, miRPathDB GO Biological process mature

microRNAs (15):
- hsa-miR-101-3p
- hsa-miR-130a-3p
- hsa-miR-139-5p
- hsa-miR-144-3p
- hsa-miR-144-5p
- hsa-miR-148a-3p
- hsa-miR-155-5p
- hsa-miR-19a-3p
- hsa-miR-19b-3p
- hsa-miR-200b-3p
- hsa-miR-200c-3p
- hsa-miR-203a-3p
- hsa-miR-27b-3p
- hsa-miR-34a-3p
- hsa-miR-381-3p
